Disease: nemaline myopathy 10
Species: Homo sapiens
Database: GenCC gene-disease validity submissions
Identifier: MONDO:0014513

Genes (1):
- LMOD3 (leiomodin 3): definitive (autosomal recessive, ClinGen) PMID:24960163 PMID:25250574; strong (autosomal recessive, Labcorp Genetics (formerly Invitae)) PMID:25250574; definitive (autosomal recessive, G2P) PMID:25250574 PMID:28815944; strong (autosomal recessive, PanelApp Australia) PMID:25250574 PMID:28815944
